Organism: Homo sapiens
Source: Harmonizome dataset DisGeNET Gene-Disease Associations
Set type: disease
Association: gene-disease associations curated from genetic association studies
Measurement: genetic association by data aggregation from genome-wide association and other genetic association studies

Genes (23):
CTSB, PRSS2, NIN, NAT10, CPA1, CCL27, CRISPLD2, SPINK1, CTRC, BGLAP, PAEP, RUNX2, PRSS1, TCF7L2, ASRGL1, ACE, ATRNL1, CFTR, IFNL3, ALPP, PDLIM3, SLPI, BMP2

Set: Tropical Calcific Pancreatitis
Link: https://www.disgenet.org/browser/0/1/0/C1842402
